(2E)-butenoyl-CoA hydratase activity
Drosophila melanogaster, Gene Ontology annotations

Catalysis of the reaction: 3-hydroxybutanoyl-CoA = (2E)-butenoyl-CoA + H2O. (2E)-butenoyl-CoA is also known as crotonoyl-CoA.

Identifier: GO:0120092
Synonyms: crotonyl-CoA hydratase activity
Parent terms: is a 3-hydroxyacyl-CoA dehydratase activity
Aspect: molecular function
Evidence codes: ISS sequence or structural similarity

Genes annotated directly (1):
- HIPP1 (HP1 and insulator partner protein 1): enables, ISS PMID:30514714
